Organism: Caenorhabditis elegans
Source: WormEnrichr library GO Molecular Function GeneRIF
Set type: genes linked to the term through PubMed papers that mention both

Genes (31):
acd-1, acr-2, clh-3, crh-1, daf-6, deg-1, dop-3, egl-19, gck-3, gon-2, grk-2, gtl-1, gtl-2, hgrs-1, lov-1, mec-2, mek-2, mpk-1, nca-2, ocr-2, ocr-4, osm-9, pkc-2, pkd-2, shn-1,
stam-1, tmc-1, trp-4, unc-77, unc-8, unc-80

Set: cation channel activity (GO:0005261)
